# NPAS1 (neuronal PAS domain protein 1)

Organism: Homo sapiens
Source: ChEA3 tissue library, cervix
Content: genes co-expressed with the factor in samples of this tissue

Co-expressed genes (300):
CASKIN1, CBARP, CEND1, BP-2171C21.4, PDIA2, TMEM88, WDR18, SLC25A10, GBX2, FAM53A, RAB34, PPFIA3, ABHD8, MYADML2, ASPNAT, FAM222A, GRIN3B, EPOP, RAC3, CDRT15P10, ADAM11, HRH3, ANTKMT, CCDC92B, ZNF837,
BRSK2, TBL3, BRAT1, GPR3, BCL2L12, ID3, C19orf73, NYAP1, METRN, EMID1, CDT1, CASKIN2, HAGHL, CACNA2D2, PRR35, SLC8A2, SLC4A2, PCSK4, PHLPP1, SSBP4, NSMF, RP11-347C12.12, GPS1, TSEN34, TMEM259,
DNASE1L2, YDJC, SNAPC2, TMUB1, RHOT2, FUT7, STPG3, TNFRSF12A, COL26A1, LHB, FZD9, PRMT1, SMPD2, FSCN2, HIPK4, C8G, KIRREL2, FBXL9P, CCDC78, RGS9BP, CATSPERQ, DUX4L19, IGLON5, GPR137, DUS1L,
PRR36, SLC33A2, KLHL17, APRT, RPUSD1, TIMM44, C17orf100, F12, TRIM28, SPATA2L, RP11-15H7.2, PRR25, PEX11G, DNLZ, OTOL1, CTU2, PHB2, TMEM150A, RASSF7, TAS1R3, LRFN4, CAMKV, HES6, PIM3, RANBP1,
BBC3, KAAG1, TRMT61A, TMEM179, PIANP, NALF2, NME3, TRABD, PROB1, AC133551.1, KB-226F1.4, MAGEA4, C16orf96, NAPRT, CHTF18, NKX2-5, NLRP4, MAGEA5P, SLC75A1, PRX, RNASEH1P1, TP53TG3F, ISYNA1, E4F1, BEND4,
DCDC2, NF1P8, PLEKHF1, GREP1, RFNG, PRRT4, TEDC2, IRF2BP1, RHBDL1, ZNF280A, LRRC73, UBALD1, SOX2, MAPK12, HMX1, HMGB3P18, LIN28B, CH507-9B2.5, MPND, SYN1, TPRN, AMDHD2, NUBP2, DCAF15, RP11-510P12.1,
CILP2, KIF1A, KLHDC8A, PUSL1, GS1-393G12.13, ABHD17A, DLX2, CUX2, TP53TG3C, BHLHA9, GALK1, AC243734.1, RAB39B, THAP7, GATA4, DASS-161H22.6, DUSP15, TBC1D3P1, RP11-216M21.1, KISS1R, NT5C, GRIN1, RGS4, AC092013.1, RP11-129H15.1,
OR8A1, RP11-452D2.2, GRID2, ADAT3, AC145212.2, KIF5A, PAXX, NOTUM, CRACR2B, MED15P8, RP11-20I23.3, MCRIP2, PNPLA2, PAQR4, ZDHHC8, MKNK2P1, SYT3, MMRN1, MIIP, COQ8B, HRC, ALKBH2, PRR7, TSNAXIP1, IFRD2,
CBLN1, SOX8, PARD6A, MRPS36P5, CA8, FASTK, ENTREP2, USP44, DECR2, SEMA3D, GABRD, MLST8, PKMYT1, XXBAC-BPG32J3.22, DDX11L16, PNPLA6, RP11-191H23.1, ZNF705D, THOC6, HSF1, RNASEH1P2, LIME1, TELO2, CARD18, ZNF123P,
IGFALS, CIMAP1B, HBQ1, EME2, SMIM29, AP5B1, MRPL38, CITED2, TEDC1, RP11-364B14.3, RP13-766D20.1, SHARPIN, SEMA3G, DRD5P2, AXIN1, AJM1, MAMDC4, ZNF598, TIGD5, CARMIL2, GCAT, GS1-600G8.4, PAX2, DCXR, SBF1,
LMF2, EFNB3, PIGQ, NF1P10, PALM3, RP5-961K14.1, CLUHP4, HES4, CCT7P2, DKKL1, ACTN3, CCDC63, MAGEA3, TP53TG3GP, SLC52A2, SLC49A3, CCDC61, RP5-1033K19.2, RCC1, CAPN15, RP11-763B22.7, ZSCAN1, RUVBL2, RP11-404K5.1, SUMO1P1,
GLDC, ART5, SLC66A1, GAGE2A, SLC26A1, ZNF705G, GPT, HCRTR2, NDUFA11, TMCC2, TINAG, PTOV1, TMEM161A, ZFPM1, SLC16A3, LENG9, HSPA1B, RP11-47A17.2, TRIML1, SRXN1, GLI4, HOXC9, NKAIN1, CHRNA4, TIMM29
